Organism: Bos taurus
Source: Gene Ontology annotations
Aspect: biological process
Evidence codes: IEA electronic annotation

Genes annotated directly (1):
- COBL (cordon-bleu WH2 repeat protein): involved in, IEA

GO term: collateral sprouting in absence of injury
The process in which outgrowths develop from the axons of intact undamaged neurons.
Identifier: GO:0048669
Parent terms: is a collateral sprouting
